# Aggressive natural killer-cell leukemia

Organism: Homo sapiens
Source: Enrichr library DisGeNET
Set type: genes associated with a disease
Resource: https://www.disgenet.org

Genes (16):
ABCB1 ABCB4 CCR5 CDKN2A FASLG FCGR3A FCGR3B GLIS2 GZMB IFNG IL2 NCAM1 PRF1 TBC1D9 TP53 UGCG
